# GOBP_PURKINJE_MYOCYTE_TO_VENTRICULAR_CARDIAC_MUSCLE_CELL_SIGNALING

Organism: Mus musculus
Source: MSigDB 2026.2.Mm, GO biological process

Purkinje myocyte to ventricular cardiac muscle cell signaling

Members (5):
Gja5, Ryr2, Scn1b, Scn5a, Trpm4

Exact source: GO:0086029
